Pathway: Omeprazole Metabolism Pathway
Species: Rattus norvegicus
Database: SMPDB, Enrichment Map gene sets
Identifier: SMP0000613
Note: members projected from human orthologs

Genes (2):
- Atp4a (ATPase H+/K+ transporting subunit alpha)
- Atp4b (ATPase H+/K+ transporting subunit beta)
